Organism: Caenorhabditis elegans
Source: WormEnrichr library Phenotypes WormBase 2018
Set type: genes associated with a phenotype

Genes (193):
ins-22, unc-73, unc-37, flp-1, unc-9, unc-127, ssl-1, egl-31, 21ur-4646, goa-1, sma-1, mdf-2, flp-19, ins-25, ins-31, unc-98, unc-89, egl-20, unc-38, 21ur-2262, unc-26, egl-30, rab-3, cyc-1, nlp-20,
gpa-3, unc-30, vab-7, unc-108, egg-5, flp-9, abts-1, asic-2, gon-16, dop-4, acr-15, snf-4, nlp-8, mab-21, fat-1, dpy-7, egl-4, unc-40, unc-2, unc-69, srp-8, npr-11, egl-23, unc-18, trpa-2,
snf-1, gon-14, ZK1010.t1, lig-4, unc-16, asic-1, dpy-20, calu-1, T14B1.1, 21ur-5158, del-7, npr-20, rle-1, unc-7, unc-103, ins-3, odr-3, pept-1, fsn-1, egas-2, fat-5, nhx-1, cnx-1, lin-39, dpy-13,
snf-5, unc-46, unc-1, unc-44, cdk-8, dyf-7, unc-14, ocr-4, dyf-5, piga-1, npr-9, egl-28, ocrl-1, unc-68, flr-1, pho-1, tom-1, 21ur-8078, unc-118, hcf-1, unc-34, unc-49, unc-10, pcca-1, unc-42,
ins-2, unc-55, T10A3.5, fat-7, 21ur-4260, fat-4, syg-1, delm-2, unc-76, gld-1, pek-1, sma-2, unc-8, ins-18, unc-58, unc-3, unc-101, cat-2, M01A10.7, eat-16, egl-19, jnk-1, F54E4.4, unc-32, kcc-2,
unc-60, sma-4, sqt-1, pdl-1, egl-17, cox-5B, unc-77, C27H5.9, unc-4, lev-1, unc-115, asp-1, ins-15, dat-1, nlp-12, fat-2, T10A3.2, egl-12, stn-2, trp-2, unc-63, gly-2, dyf-11, unc-105, gon-15,
rnt-1, asp-9, acr-19, sma-6, C38D9.2, C27H5.10, fat-3, apl-1, osm-9, gpc-1, acr-18, unc-75, acc-4, nlp-1, acd-5, ins-27, gar-2, nhr-49, nca-2, 21ur-7268, ric-19, trh-1, mec-10, H30A04.2, atp-3,
fat-6, nlp-3, ins-28, mtm-3, 21ur-14100, snf-7, eat-20, elo-2, cat-4, unc-116, trpa-1, delm-1, nhx-3, sem-4, egl-8, unc-104, sma-3, egl-27

Set: short WBPhenotype:0000324
